Organism: Mus musculus
Source: Gene Ontology annotations
Aspect: cellular component
Evidence codes: IBA biological aspect of ancestor; IDA direct assay; IEA electronic annotation; IMP mutant phenotype; ISO sequence orthology

Genes annotated directly (7):
- Akap5 (A kinase anchor protein 5): is active in, IDA PMID:22623657 | located in, ISO
- Ap3m1 (adaptor-related protein complex 3, mu 1 subunit): is active in, IDA PMID:27568566
- Rab11a (RAB11A, member RAS oncogene family): is active in, IBA; IEA; ISO
- Snx27 (sorting nexin family member 27): is active in, IDA (part of glutamatergic synapse; part of hippocampal formation) PMID:24458027; IMP (part of glutamatergic synapse; part of hippocampal formation) PMID:24458027
- Stx12 (syntaxin 12): is active in, IBA
- Vps26b (VPS26 retromer complex component B): is active in, IDA (part of glutamatergic synapse; part of hippocampal formation) PMID:34965419; IMP (part of glutamatergic synapse; part of hippocampal formation) PMID:34965419
- Zdhhc2 (zinc finger, DHHC domain containing 2): is active in, IEA; ISO | located in, IDA PMID:25589740

Further genes annotated to more specific terms (6):
- Tmub1 (transmembrane and ubiquitin-like domain containing 1)
- Myo5b (myosin VB)
- Tfrc (transferrin receptor)
- Abhd17b (abhydrolase domain containing 17B)
- Abhd17a (abhydrolase domain containing 17A)
- Rab11fip3 (RAB11 family interacting protein 3 (class II))

GO term: postsynaptic recycling endosome
A recycling endosome of the postsynapse. In postsynaptic terminals with dendritic spines, it is typically located at the base of a dendritic spine. It is involved in recycling of neurotransmitter receptors to the postsynaptic membrane. In some cases at least, this recycling is activated by postsynaptic signaling and so can play a role in long term potentiation.
Identifier: GO:0098837
Synonyms: postsynaptic recycling outpost
Parent terms: is a recycling endosome; is a postsynaptic endosome
Child terms with annotated genes: postsynaptic recycling endosome membrane (9)
